mc2DR
Caenorhabditis elegans, WormBase anatomy annotations

Pharyngeal marginal cell

Identifier: WBbt:0004297
Parent terms: is a mc2

Genes expressed here (1):
- glna-1 (glutaminase): WBPaper00005281

Genes expressed here: enriched, WBPaper00061340 (299):
T21D12.7, F56A8.9, crb-3, dsl-7, F56C9.8, ZK836.3, fbxc-38, Y41D4B.14, tmem-218, cyp-33A1, bli-4, nhr-129, ugt-57, W04E12.9, cgr-1, K07A1.10, tns-1, cyp-33E2, sel-15, nhr-206, B0302.5, pha-4, let-522, ZK622.4, C53B7.3,
sph-1, faxc-1, R09D1.12, ret-1, F49E10.2, C01G10.5, lron-8, F54H12.7, ztf-16, T06C12.12, clec-91, lgc-11, T10E9.4, C44C1.6, trhr-1, eps-8, K10H10.12, R09E10.5, smoc-1, F55G1.1, yap-1, W06F12.2, F07C3.9, F56D2.3, K01C8.2,
ZK131.11, nas-33, inx-10, nhr-58, ZK899.2, kin-33, gln-3, hyl-1, pax-1, Y43E12A.2, prmn-1, gpa-4, nfki-1, sptl-2, dep-1, tnc-2, K10D3.4, F54H12.8, ddr-2, feh-1, T27F7.12, syx-2, cld-9, ncam-1, T03F7.7,
pqn-89, igcm-1, ife-5, dao-6, ina-1, F54E2.2, sec-16A.1, F26F2.8, Y19D10B.6, H14N18.4, nhr-130, F20A1.4, ceh-2, rig-3, ethe-1, hsp-17, F31E3.12, dhs-25, ptr-19, lron-1, F43C11.10, cgt-1, inx-6, nhr-35, best-9,
dnj-27, C53C11.5, K04G2.12, elo-9, F57B1.6, exp-2, atn-1, K07A12.8, ZK287.4, Y65B4A.2, tag-96, W01D2.6, frm-2, mxt-1, dyci-1, nhr-182, F09E10.6, oig-3, F54C8.7, Y17G9A.4, F52F10.2, F30H5.3, pha-2, zig-4, egl-26,
srlf-35, hgap-2, sup-37, nhr-131, Y66D12A.24, nhr-179, enpl-1, nhr-56, C30A5.4, ctg-2, T24D8.6, vpat-1, gei-1, smg-6, F58D5.2, Y67D8C.9, str-173, K06A4.7, F01F1.15, T16G12.8, nspg-5, peb-1, ceh-53, T09B4.4, Y73F4A.2,
tbx-2, ergi-1, cest-17, tmyb-1, C35A11.2, kin-14, F28F5.6, phg-1, C05A9.2, lhfp-4, EEED8.2, F28B4.4, W10C8.4, cyp-33C5, T07C4.3, D1053.4, sec-61.A, gst-3, chtb-1, C14B9.2, T02E9.5, ZK262.2, nhr-44, kin-36, nhr-133,
W03F8.6, crp-1, spin-2, cdh-8, R02F11.1, Y70C5C.1, ZK265.7, gly-2, sulp-3, agr-1, rfk-1, F52E4.5, tig-2, F59B10.3, nep-16, prkl-1, K11H12.5, par-3, gadr-3, nhr-225, prx-19, txt-12, T20F5.4, acs-22, glp-1,
dve-1, nhr-21, aat-1, pqn-73, C36A4.11, F53B3.3, kal-1, faxc-2, nhr-104, lam-3, F28H1.4, F43G6.16, F14B4.1, C38H2.3, F47G9.4, ZK899.3, F17A9.4, pitr-3, vps-45, Y50E8A.5, cest-35.1, cip-2A, Y73B6A.3, F55D12.2, src-2,
slc-17.8, F22E5.21, C10G8.8, D2005.6, ifa-1, Y61A9LA.7, Y65A5A.1, elo-6, nssp-25, F09B12.7, clec-87, C49F8.1, T28C6.8, zmp-2, Y59C2A.2, C45B11.6, pdi-6, ajm-1, C10B5.3, C34B2.11, hum-2, C54E4.4, tag-272, srb-16, sssh-1,
ttx-1, nhr-66, irld-8, Y23B4A.1, nhr-107, tsp-16, F28F5.4, unc-112, lgc-27, F26E4.7, pes-4, C36H8.1, R05D7.3, gcs-1, nhr-136, srz-83, K10D11.7, fat-5, F35H10.10, nmgp-1, W10C8.6, cyp-25A3, decr-1.2, nhr-212, K11G12.6,
C06B8.7, gck-1, dhc-1, nhr-7, hsp-16.2, ZK512.1, ptrn-1, cest-25, hsp-3, col-85, T25B2.1, ifb-1, Y37D8A.16, plpr-1, F11E6.8, Y38H6C.20, gldi-7, ugt-11, F23D12.10, fkh-6, cdh-5, T12G3.4, chts-1, crld-1
